# GO0009887 organ morphogenesis

Organism: Rattus norvegicus
Source: miEAA, miRWalk GO mature

microRNAs (10):
- rno-let-7d-5p
- rno-miR-1-3p
- rno-miR-133b-3p
- rno-miR-15b-5p
- rno-miR-16-5p
- rno-miR-27a-3p
- rno-miR-290
- rno-miR-320-3p
- rno-miR-378a-3p
- rno-miR-494-3p
